Isoquercitrin TTD 00008703
Homo sapiens, Enrichr library DSigDB

Set type: genes related to a drug: targets, kinase assay hits, perturbation signatures and literature links
Resource: http://tanlab.ucdenver.edu/DSigDB/DSigDBv1.0/

Genes (14):
- ACE (angiotensin I converting enzyme)
- AKR1B1 (aldo-keto reductase family 1 member B)
- ALPI (alkaline phosphatase, intestinal)
- ALPL (alkaline phosphatase, biomineralization associated)
- DLD (dihydrolipoamide dehydrogenase)
- EHMT2 (euchromatic histone lysine methyltransferase 2)
- EZH2 (enhancer of zeste 2 polycomb repressive complex 2 subunit)
- GAA (alpha glucosidase)
- GSK3B (glycogen synthase kinase 3 beta)
- KDM4E (lysine demethylase 4E)
- MDM2 (MDM2 proto-oncogene)
- MDM4 (MDM4 regulator of p53)
- MPI (mannose phosphate isomerase)
- POLB (DNA polymerase beta)
